(4Z,7Z,10Z,13Z,16Z)-docosa-4,7,10,13,16-pentaenoate biosynthesis II (4-desaturase)
Homo sapiens, Biocyc, Enrichment Map gene sets

Identifier: PWY-7728

Genes (5):
ELOVL5, HSD17B12, ELOVL7, FADS2, ELOVL2
